PSTPIP1 (Homo sapiens): relations recorded in curated interaction databases

PSTPIP1 interacts with ABL1 (BioGRID/HPRD) [PMID 11163214]; ACTB (BioGRID) [PMID 19041431]; ADAM10 (IntAct) [PMID 25036101]; ADARB1 (BioGRID) [PMID 32433965]; AKAP9 (IntAct) [PMID 17353931]; ANAPC2 (IntAct) [PMID 17353931]; ASAP1 (IntAct) [PMID 16636290]; ATIC (IntAct/BioGRID) [PMID 17353931]; AXIN1 (IntAct/BioGRID) [PMID 26871637]; BUB3 (IntAct/BioGRID) [PMID 25416956]; BZW1 (IntAct/BioGRID) [PMID 17353931]; BZW2 (IntAct/BioGRID) [PMID 17353931]; CARS1 (BioGRID) [PMID 19041431]; CCDC172 (BioGRID) [PMID 26871637]; CD2 (IntAct/BioGRID/HPRD) [PMID 9857189, 11971877, 12530983]; CD2AP (HPRD) [PMID 12530983]; CHD4 (BioGRID) [PMID 29907651]; CWF19L2 (IntAct/BioGRID) [PMID 32296183]; DDX21 (IntAct/BioGRID) [PMID 17353931]; DHX40 (IntAct/BioGRID) [PMID 32296183]; DNM2 (BioGRID) [PMID 16418535, 19041431]; DSP (IntAct) [PMID 17353931]; EHHADH (IntAct/BioGRID) [PMID 32296183]; EXOC5 (BioGRID) [PMID 26871637]; FAM90A1 (IntAct/BioGRID) [PMID 25416956, 32296183].
PSTPIP1 interacts with FASLG (IntAct/HPRD) [PMID 16204241, 16318909, 19807924]; FBXL18 (IntAct/BioGRID) [PMID 25416956]; FDFT1 (IntAct/BioGRID) [PMID 17353931]; GNL3 (IntAct) [PMID 17353931]; H1-2 (IntAct/BioGRID) [PMID 30021884]; HAPLN2 (IntAct/BioGRID) [PMID 32296183]; HHEX (IntAct/BioGRID) [PMID 32296183]; HMG20A (BioGRID) [PMID 26871637]; HNRNPR (IntAct/BioGRID) [PMID 30021884]; HSF2BP (IntAct/BioGRID) [PMID 32296183]; HSPA1A (BioGRID) [PMID 19041431]; HSPA1B (BioGRID) [PMID 19041431]; HSPA7 (BioGRID) [PMID 19041431]; IL16 (IntAct/BioGRID) [PMID 32296183]; KANK2 (IntAct/BioGRID) [PMID 32296183]; KHDRBS1 (BioGRID) [PMID 22745667]; KIF14 (IntAct) [PMID 17353931]; KMT2B (IntAct) [PMID 17353931]; KMT5C (BioGRID) [PMID 26904956]; LIN37 (IntAct/BioGRID) [PMID 32296183]; LSM4 (IntAct/BioGRID) [PMID 25416956, 32296183]; MCRS1 (IntAct/BioGRID) [PMID 32296183]; MED28 (IntAct/BioGRID) [PMID 16964398]; MEFV (IntAct/BioGRID/HPRD) [PMID 14595024, 17964261, 26025129]; MOS (IntAct/BioGRID) [PMID 32296183].
PSTPIP1 interacts with MVP (BioGRID) [PMID 24722188]; MYH13 (IntAct) [PMID 17353931]; NAV2 (BioGRID) [PMID 26871637]; NCBP1 (IntAct/BioGRID) [PMID 32296183]; PCDHB14 (IntAct/BioGRID) [PMID 25416956, 32296183]; PNKP (IntAct/BioGRID) [PMID 32296183]; PRPF31 (IntAct/BioGRID) [PMID 25416956, 25910212, 32296183]; PRR35 (IntAct/BioGRID) [PMID 32296183]; PTPN1 (IntAct) [PMID 9857189]; PTPN12 (IntAct/BioGRID/HPRD) [PMID 9422760, 11971877, 14707117, 16204241, 32296183, 35152348]; PTPN18 (IntAct/BioGRID/HPRD) [PMID 9265651, 9422760, 35152348]; PTPN22 (IntAct) [PMID 25040622, 35152348]; PYCARD (IntAct/BioGRID) [PMID 24407287]; RINT1 (BioGRID) [PMID 26871637]; RNPS1 (IntAct/BioGRID) [PMID 32296183]; RPL18A (IntAct/BioGRID) [PMID 17353931]; RPL21 (BioGRID) [PMID 17353931]; RPL23A (IntAct/BioGRID) [PMID 17353931]; RPL26 (IntAct/BioGRID) [PMID 17353931]; RPL28 (IntAct) [PMID 17353931]; RPL29 (IntAct/BioGRID) [PMID 17353931]; RPL3 (IntAct/BioGRID) [PMID 17353931]; RPL31 (IntAct/BioGRID) [PMID 17353931]; RPL32 (IntAct/BioGRID) [PMID 17353931]; RPL34 (IntAct/BioGRID) [PMID 17353931].
PSTPIP1 interacts with RPL35 (IntAct/BioGRID) [PMID 17353931]; RPL35A (IntAct/BioGRID) [PMID 17353931]; RPL36 (IntAct/BioGRID) [PMID 17353931]; RPL36A (IntAct/BioGRID) [PMID 17353931]; RPL37A (IntAct/BioGRID) [PMID 17353931]; RPL9 (IntAct/BioGRID) [PMID 32296183]; RPL9P7 (IntAct/BioGRID) [PMID 32296183]; RPL9P8 (IntAct/BioGRID) [PMID 32296183]; RSKR (IntAct) [PMID 17353931]; RTP5 (IntAct/BioGRID) [PMID 25416956, 32296183]; RUVBL1 (IntAct/BioGRID) [PMID 17353931]; RXRB (IntAct/BioGRID) [PMID 26871637]; SCG5 (IntAct) [PMID 17353931]; SCNM1 (IntAct/BioGRID) [PMID 32296183]; SDCBP (IntAct/BioGRID) [PMID 25416956]; SH2D4A (IntAct/BioGRID) [PMID 25416956]; SHBG (BioGRID) [PMID 15862967]; SMARCD1 (IntAct/BioGRID) [PMID 32296183]; SPG7 (IntAct/BioGRID) [PMID 25416956]; SUCO (IntAct) [PMID 17353931]; SYCE1 (BioGRID) [PMID 26871637]; TAF1L (IntAct) [PMID 17353931]; TFIP11 (BioGRID) [PMID 26871637]; TPH1 (IntAct/BioGRID) [PMID 32296183]; TRAF3IP3 (IntAct/BioGRID) [PMID 25416956].
PSTPIP1 interacts with TSGA10IP (IntAct/BioGRID) [PMID 32296183]; TTC1 (BioGRID) [PMID 26871637]; TUBA8 (BioGRID) [PMID 32296183]; TUBB (BioGRID) [PMID 19041431]; TULP3 (IntAct/BioGRID) [PMID 25416956, 32296183]; UBE2W (IntAct/BioGRID) [PMID 21516116, 25416956]; WAS (BIND/IntAct/BioGRID/HPRD) [PMID 9488710, 11313252, 12530983, 14707117, 19041431]; WASF1 (HPRD) [PMID 9804817]; WASF2 (HPRD) [PMID 9804817]; WASL (BioGRID) [PMID 16418535]; WIPF1 (BioGRID) [PMID 19041431]; ZC2HC1C (IntAct/BioGRID) [PMID 32296183]; ZNF175 (IntAct/BioGRID) [PMID 25416956]; ZNF408 (IntAct/BioGRID) [PMID 32296183]; ZNF580 (IntAct/BioGRID) [PMID 32296183]; ZNF688 (BioGRID) [PMID 26871637]; ZNF785 (BioGRID) [PMID 26871637].